Pathway: Axonal growth stimulation
Species: Rattus norvegicus
Database: Reactome, Enrichment Map gene sets
Identifier: 10184947
Note: members projected from human orthologs

Genes (4):
- Ngfr (nerve growth factor receptor)
- Arhgdia (Rho GDP dissociation inhibitor alpha)
- Rhoa (ras homolog family member A)
- Ngf (nerve growth factor)
